Organism: Candida tropicalis MYA-3404
Source: Gene Ontology annotations
Aspect: molecular function
Evidence codes: IEA electronic annotation

Genes annotated directly (2):
- CTRG_02631: enables, IEA
- LIG4: enables, IEA

GO term: DNA ligase (ATP) activity
Catalysis of the reaction: ATP + deoxyribonucleotide(n) + deoxyribonucleotide(m) = AMP + diphosphate + deoxyribonucleotide(n+m).
Identifier: GO:0003910
Parent terms: is a DNA ligase activity
